# COPI coating of Golgi vesicle

Organism: Rattus norvegicus
Source: Gene Ontology annotations
Aspect: biological process
Evidence codes: IBA biological aspect of ancestor; IDA direct assay; IEA electronic annotation; ISO sequence orthology

The addition of COPI proteins and adaptor proteins to Golgi membranes during the formation of transport vesicles, forming a vesicle coat.

Genes annotated directly (4):
- Arfgap2 (ARF GTPase activating protein 2): involved in, IDA PMID:19015319; IBA; IEA; ISO
- Arfgap3 (ARF GTPase activating protein 3): involved in, IDA PMID:19015319; IBA; IEA; ISO
- Gbf1 (golgi brefeldin A resistant guanine nucleotide exchange factor 1): involved in, IEA; ISO
- Tmed9 (transmembrane p24 trafficking protein 9): involved in, IBA; IEA; ISO

Identifier: GO:0048205
Synonyms: COPI coating of Golgi-derived vesicle
Parent terms: is a Golgi transport vesicle coating; part of COPI-coated vesicle budding
